# O-methyltransferase activity

Organism: Saccharomyces cerevisiae S288C
Source: Gene Ontology annotations
Aspect: molecular function
Evidence codes: EXP inferred from experiment; IDA direct assay

Catalysis of the transfer of a methyl group to the oxygen atom of an acceptor molecule.

Genes annotated directly (1):
- NOP1 (rRNA methyltransferase NOP1): enables, EXP PMID:12215523; EXP PMID:8674114; EXP PMID:9451004

Complexes and other annotated entities (1):
- Box C/D snoRNA-guided RNP methyltransferase complex: enables, IDA PMID:12215523

Further genes annotated to more specific terms (6):
PPM1, MRM2, SPB1, MRM1, STE14, COQ3

Identifier: GO:0008171
Parent terms: is a methyltransferase activity
Child terms with annotated genes: carboxyl-O-methyltransferase activity (2); 3-demethylubiquinol 3-O-methyltransferase activity (1); RNA 2'-O-methyltransferase activity (4); 3-demethylubiquinone 3-O-methyltransferase activity (1)
